protein localization to nuclear envelope (GO:0090435)
Mus musculus, miEAA, GO Annotations indirect mature

microRNAs (29):
- mmu-miR-140-5p
- mmu-miR-466o-3p
- mmu-miR-1195
- mmu-miR-804
- mmu-miR-17-5p
- mmu-miR-5135
- mmu-miR-466i-3p
- mmu-miR-686
- mmu-miR-23a-3p
- mmu-miR-706
- mmu-let-7b-5p
- mmu-miR-9-5p
- mmu-miR-425-5p
- mmu-miR-665-3p
- mmu-miR-129-5p
- mmu-miR-329-3p
- mmu-miR-466f-3p
- mmu-miR-297a-5p
- mmu-miR-484
- mmu-miR-466m-3p
- mmu-miR-23b-3p
- mmu-miR-181a-5p
- mmu-miR-377-3p
- mmu-miR-362-5p
- mmu-miR-362-3p
- mmu-miR-34b-5p
- mmu-miR-324-3p
- mmu-miR-342-3p
- mmu-miR-3089-5p
